# Macular dystrophy, corneal type 1

Organism: Homo sapiens
Source: DisGeNET, all sources
Class: Disease or Syndrome

Score 0.3 or more (1):
CHST6

Score 0.1 to 0.3 (1):
IL6

Score below 0.1, mostly text-mined (98):
CD80, MTOR, KRT12, TUBB3, HLCS, VEGFA, ACTN4, ALB, NPHS2, ANGPTL4, KIF5C, RMRP, TLR4, NPRL3, DEPDC5, AKT1, ANXA1, BCL2, BMP4, CALB2, CAT, CAV1, CD19, CD27, CD40LG,
COL10A1, CRK, CRP, MAPK14, DDIT3, DYNC1H1, GABPA, GPT, HSPA5, HTC2, HTN3, IL2RA, IL13, ISG20, KDR, KIF2A, KRT3, LCAT, MIF, MUC1, NFE2L2, NPHS1, PDCD1, PLA2G1B, PLAT,
MAPK1, RPL17, S100A4, SCN1A, CCL5, SECTM1, SOD2, SPG7, STAT3, TAT, TNF, TSC1, TUBG1, UBA52, SLC35A2, XBP1, YWHAZ, TUBA1A, AIMP2, MADCAM1, CUL4B, MYOM2, RPL23, GRAP2, AKT3,
TUBA1B, AHSA1, NPRL2, DDN, MLYCD, RNF19A, POLDIP2, MZB1, RBFOX1, PACC1, HAMP, IGAN1, INF2, HDAC11, PLB1, THSD7A, WDR62, MIR150, MIR155, MIR499A, MIR663A, MIR1225, MIR1915

UMLS: C1636149
